mir492
Homo sapiens, Harmonizome dataset GeneRIF Biological Term Annotations

microRNA 492. microRNAs (miRNAs) are short (20-24 nt) non-coding RNAs that are involved in post-transcriptional regulation of gene expression in multicellular organisms by affecting both the stability and translation of mRNAs. miRNAs are transcribed by RNA polymerase II as part of capped and polyadenylated primary transcripts (pri-miRNAs) that can be either protein-coding or non-coding. The primary transcript is cleaved by the Drosha ribonuclease III enzyme to produce an approximately 70-nt stem-loop precursor miRNA (pre-miRNA), which is further cleaved by the cytoplasmic Dicer ribonuclease to generate the mature miRNA and antisense miRNA star (miRNA*) products. The mature miRNA is incorporated into a RNA-induced silencing complex (RISC), which recognizes target mRNAs through imperfect base pairing with the miRNA and most commonly results in translational inhibition or destabilization of the target mRNA. The RefSeq represents the predicted microRNA stem-loop. [provided by RefSeq, Sep 2009] (NCBI Entrez Gene Database, 574449)

Set type: biological term
Association: gene-biological term associations from literature-supported statements describing functions of genes
Measurement: association by literature curation

Genes (2):
KRT19 MIR492
